Phenotype: sensitive to Ku-0063794
Species: Schizosaccharomyces pombe
Database: PomBase single-locus phenotype annotations
Description: A phenotype observed in the vegetative growth phase of the life cycle in which cells show increased sensitivity to Ku-0063794. Cells stop growing (and may die) at a concentration of Ku-0063794 that allows wild type cells to grow.
Identifier: FYPO:0004375
Synonyms: hypersensitive to Ku-0063794; sensitive to KU 0063794; sensitive to Ku-0063794 during vegetative growth
Parent terms: is a increased sensitivity to chemical during vegetative growth

Genes whose perturbation gives this phenotype (1):
- tor2 (TORC1 serine/threonine protein kinase Tor2): tor2-L2048S (amino_acid_mutation, Not assayed or wild type, cell growth assay) PMID:25651869
